Compound: WAY-625249
Species: Homo sapiens
Database: Probes & Drugs

Targets (6):
- ALDH1A1 (aldehyde dehydrogenase 1 family member A1): biochemical pActivity 5.65
- FFP: biochemical pActivity 5.0
- GAA (alpha glucosidase): biochemical pActivity 4.4
- HPGD (15-hydroxyprostaglandin dehydrogenase): biochemical pActivity 5.05
- HSD17B10 (hydroxysteroid 17-beta dehydrogenase 10): biochemical pActivity 5.15
- LMNA (lamin A/C): biochemical pActivity 4.8
